Organism: Homo sapiens
Source: Harmonizome dataset GO Biological Process Annotations
Set type: biological process
Association: gene-biological process associations from curated gene annotations
Measurement: association by literature curation

Genes (28):
ACVRL1, BMP4, BMPR2, CCN1, CRB2, ENG, FBXL15, FKBP8, FOXD1, GATA4, GDF2, GPC3, HES1, HES5, ILK, MSX1, MSX2, NOTCH1, NOTCH2, RBPJ, SMAD2, SMAD4, SOX11, SULF1, TWSG1,
UBE2O, VSIR, ZNF423

Set: positive regulation of bmp signaling pathway
Any process that activates or increases the frequency, rate or extent of BMP signaling pathway activity. (Gene Ontology, GO_0030513)
Link: http://amigo.geneontology.org/amigo/term/GO:0030513
